Multifocal ventricular premature beats
Homo sapiens, Enrichr library Rare Diseases AutoRIF Gene Lists

Set type: genes associated with a disease
Resource: https://amp.pharm.mssm.edu/geneshot/

Genes (12):
APCS, MSC, LPP, NODAL, MVP, F2, NAV1, TSLP, RAN, FRY, MAL, SCN5A
